# Relaxin signaling pathway

Organism: Mus musculus
Source: miEAA, KEGG mature

microRNAs (226):
mmu-let-7b-5p mmu-let-7e-5p mmu-let-7i-5p mmu-miR-101a-3p mmu-miR-103-3p mmu-miR-105 mmu-miR-106a-5p mmu-miR-106b-5p mmu-miR-10a-3p mmu-miR-10a-5p mmu-miR-10b-5p mmu-miR-1187 mmu-miR-1190 mmu-miR-1192 mmu-miR-1195 mmu-miR-1197-3p mmu-miR-1198-5p mmu-miR-1199-5p mmu-miR-122-5p mmu-miR-1224-5p mmu-miR-124-3p mmu-miR-125b-5p mmu-miR-1264-3p mmu-miR-126a-3p mmu-miR-126a-5p
mmu-miR-129-1-3p mmu-miR-129-2-3p mmu-miR-129-5p mmu-miR-130b-3p mmu-miR-132-3p mmu-miR-133a-3p mmu-miR-134-5p mmu-miR-136-5p mmu-miR-138-5p mmu-miR-139-5p mmu-miR-140-3p mmu-miR-140-5p mmu-miR-141-3p mmu-miR-142a-3p mmu-miR-143-3p mmu-miR-145a-5p mmu-miR-146a-5p mmu-miR-146b-5p mmu-miR-149-5p mmu-miR-150-5p mmu-miR-155-5p mmu-miR-15a-5p mmu-miR-15b-5p mmu-miR-16-5p mmu-miR-17-3p
mmu-miR-17-5p mmu-miR-181a-5p mmu-miR-181b-5p mmu-miR-182-5p mmu-miR-1843b-5p mmu-miR-187-3p mmu-miR-188-3p mmu-miR-1896 mmu-miR-1897-5p mmu-miR-1898 mmu-miR-18a-5p mmu-miR-18b-5p mmu-miR-1907 mmu-miR-1912-3p mmu-miR-1927 mmu-miR-1933-5p mmu-miR-1934-5p mmu-miR-1941-3p mmu-miR-1955-3p mmu-miR-195a-5p mmu-miR-1968-5p mmu-miR-196a-5p mmu-miR-196b-5p mmu-miR-199a-3p mmu-miR-199b-3p
mmu-miR-19b-3p mmu-miR-1b-3p mmu-miR-1b-5p mmu-miR-200b-3p mmu-miR-200c-3p mmu-miR-203-3p mmu-miR-204-5p mmu-miR-207 mmu-miR-208a-5p mmu-miR-20a-5p mmu-miR-20b-5p mmu-miR-211-5p mmu-miR-212-3p mmu-miR-214-3p mmu-miR-216b-5p mmu-miR-21a-5p mmu-miR-223-3p mmu-miR-24-3p mmu-miR-26a-5p mmu-miR-27a-5p mmu-miR-291b-3p mmu-miR-297a-5p mmu-miR-297b-3p mmu-miR-297b-5p mmu-miR-297c-5p
mmu-miR-298-5p mmu-miR-29a-3p mmu-miR-29b-1-5p mmu-miR-29b-2-5p mmu-miR-29b-3p mmu-miR-29c-3p mmu-miR-301b-3p mmu-miR-3057-3p mmu-miR-3057-5p mmu-miR-3059-5p mmu-miR-3064-5p mmu-miR-3065-5p mmu-miR-3082-5p mmu-miR-3085-3p mmu-miR-3086-3p mmu-miR-3087-3p mmu-miR-3088-3p mmu-miR-3089-5p mmu-miR-3095-5p mmu-miR-3097-3p mmu-miR-3098-3p mmu-miR-30a-5p mmu-miR-30c-5p mmu-miR-30e-5p mmu-miR-3100-3p
mmu-miR-3110-5p mmu-miR-320-3p mmu-miR-322-5p mmu-miR-324-3p mmu-miR-329-3p mmu-miR-335-3p mmu-miR-338-5p mmu-miR-339-5p mmu-miR-340-5p mmu-miR-342-3p mmu-miR-342-5p mmu-miR-344f-3p mmu-miR-346-5p mmu-miR-3470b mmu-miR-3473c mmu-miR-34a-5p mmu-miR-34b-5p mmu-miR-3572-3p mmu-miR-362-3p mmu-miR-362-5p mmu-miR-363-5p mmu-miR-377-3p mmu-miR-378a-3p mmu-miR-380-3p mmu-miR-381-3p
mmu-miR-3971 mmu-miR-425-5p mmu-miR-431-5p mmu-miR-433-3p mmu-miR-450b-5p mmu-miR-451a mmu-miR-466a-3p mmu-miR-466a-5p mmu-miR-466b-3p mmu-miR-466c-3p mmu-miR-466d-3p mmu-miR-466d-5p mmu-miR-466e-3p mmu-miR-466e-5p mmu-miR-466f-3p mmu-miR-466g mmu-miR-466i-3p mmu-miR-466i-5p mmu-miR-466k mmu-miR-466l-3p mmu-miR-466l-5p mmu-miR-466m-3p mmu-miR-466n-3p mmu-miR-466o-3p mmu-miR-466p-3p
mmu-miR-466p-5p mmu-miR-466q mmu-miR-467f mmu-miR-467g mmu-miR-486a-5p mmu-miR-486b-5p mmu-miR-495-3p mmu-miR-497a-5p mmu-miR-497b mmu-miR-499-5p mmu-miR-503-5p mmu-miR-504-5p mmu-miR-5101 mmu-miR-511-3p mmu-miR-5110 mmu-miR-5113 mmu-miR-5125 mmu-miR-5127 mmu-miR-5135 mmu-miR-539-3p mmu-miR-541-5p mmu-miR-542-3p mmu-miR-665-3p mmu-miR-669a-3-3p mmu-miR-669a-3p
mmu-miR-669b-5p mmu-miR-669c-3p mmu-miR-669e-5p mmu-miR-669f-3p mmu-miR-669g mmu-miR-669m-3p mmu-miR-669o-3p mmu-miR-683 mmu-miR-686 mmu-miR-693-5p mmu-miR-694 mmu-miR-709 mmu-miR-717 mmu-miR-741-3p mmu-miR-758-3p mmu-miR-759 mmu-miR-7a-5p mmu-miR-7b-5p mmu-miR-873a-5p mmu-miR-875-3p mmu-miR-876-5p mmu-miR-877-5p mmu-miR-878-5p mmu-miR-9-5p mmu-miR-92a-3p
mmu-miR-93-5p
